Transcription factor: sdc-2 (Sex determination and dosage compensation protein sdc-2)
Organism: Caenorhabditis elegans
Source: TFLink, small- and large-scale evidence

Targets (180):
ain-1, ajm-1, alg-5, aps-3, atad-3, atp-1, attf-5, atx-2, bet-2, calf-1, cdc-14, cdc-48.1, ceh-39, clsp-1, cnnm-2, col-185, col-38, cox-5A, cox-6B, ctf-4, cyc-2.1, dnj-11, dpm-3, dpy-23, dpy-27,
drr-2, ears-2, eef-1A.1, eef-1G, eef-2, ekl-4, epn-1, farl-11, fau-1, fbxa-190, fbxb-58, fib-1, frg-1, ftt-2, gcy-33, haf-6, his-1, his-3, his-48, hsp-1, hsp-16.1, hsp-60, hsr-9, idhg-1, ifet-1,
iff-2, ify-1, ile-2, ins-39, ints-4, knl-3, larp-1, lev-9, lin-35, lin-54, lpd-7, lsm-1, mcrs-1, meg-4, mlcd-1, mog-4, mom-1, mrpl-49, mtcu-2, mut-15, ndk-1, nfx-1, nhl-2, nhr-255, nol-58,
npp-8, nrde-2, nspc-17, nuo-1, pab-1, pck-2, pfk-1.1, phb-1, plrg-1, polh-1, ptrn-1, puf-9, rab-11.1, rack-1, rbg-3, rfc-4, rpl-10a, rpl-11.2, rpl-12, rpl-13, rpl-14, rpl-15, rpl-17, rpl-18A, rpl-19,
rpl-22, rpl-23, rpl-24, rpl-28, rpl-29, rpl-3, rpl-30, rpl-31, rpl-32, rpl-35, rpl-35A, rpl-36, rpl-36A, rpl-37A, rpl-38, rpl-39, rpl-4, rpl-41.2, rpl-5, rpl-6, rpl-7, rpl-7A, rpl-8, rpl-9, rplp-0,
rps-10, rps-11, rps-12, rps-13, rps-14, rps-15, rps-15A, rps-17, rps-18, rps-19, rps-20, rps-21, rps-23, rps-24, rps-27, rps-28, rps-29, rps-3, rps-3A, rps-4, rps-5, rps-9, rpsa-1, sdc-2, sec-15,
sec-61.A, sec-61.B, serp-1.1, set-16, set-21, ska-3, smg-2, snt-2, sor-3, spc-1, spe-48, sqd-1, sre-23, srv-21, swp-1, sym-3, tag-340, tasp-1, thoc-7, trap-2, trap-3, ttc-4, twf-2, twk-5, ubq-2,
vig-1, vps-51, wip-1, xol-1, zip-4
